microRNA set: MyD88 cascade initiated on plasma membrane
Species: Homo sapiens
Database: miEAA, miRPathDB Reactome mature

microRNAs (40):
hsa-miR-106a-5p hsa-miR-1178-3p hsa-miR-125a-5p hsa-miR-146a-5p hsa-miR-146b-5p hsa-miR-15a-5p hsa-miR-17-5p hsa-miR-185-5p hsa-miR-195-5p hsa-miR-200b-3p hsa-miR-2054 hsa-miR-21-5p hsa-miR-2114-5p hsa-miR-214-3p hsa-miR-302b-5p hsa-miR-302d-5p hsa-miR-3134 hsa-miR-3152-3p hsa-miR-34a-5p hsa-miR-34b-3p hsa-miR-423-3p hsa-miR-4509 hsa-miR-451a hsa-miR-4744 hsa-miR-493-3p
hsa-miR-550a-3p hsa-miR-5696 hsa-miR-579-3p hsa-miR-584-5p hsa-miR-624-5p hsa-miR-6510-5p hsa-miR-664b-3p hsa-miR-668-3p hsa-miR-6716-5p hsa-miR-6756-5p hsa-miR-6760-5p hsa-miR-6766-5p hsa-miR-6853-5p hsa-miR-892b hsa-miR-9-3p
